# VASN

Organism: Homo sapiens
Source: Enrichr library BioPlex 2017
Set type: proteins that physically interact with the named protein or belong to its complex
Resource: http://bioplex.hms.harvard.edu/

Genes (40):
ABCD1, AP3B1, AP3M1, ARFGEF2, ATR, CARM1, CHPT1, CIP2A, CNOT6L, CNOT9, CNPY3, DIAPH3, FBXO2, GLMN, JAG2, LGALS1, LRRC40, LTN1, MON2, NCSTN, NOTCH2, NUP160, NUP85, NUP98, RNF6,
SAAL1, SLC39A11, SPAG9, STAT3, STK11IP, TAF12, THADA, TMX4, TNPO2, TNPO3, TUBA4A, TUBB8, UFSP2, XPO4, XPO7
